Organism: Homo sapiens
Source: Human Phenotype Ontology gene annotations

Genes with this phenotype in their diseases (3):
- CSPP1 (centrosome and spindle pole associated protein 1): Joubert syndrome with Jeune asphyxiating thoracic dystrophy (ORPHA:397715, occasional)
- COL2A1 (collagen type II alpha 1 chain): spondyloperipheral dysplasia (OMIM:271700, 1/1)
- KIAA0586 (KIAA0586): Joubert syndrome with Jeune asphyxiating thoracic dystrophy (ORPHA:397715, occasional)

Phenotype: Rhizomelic leg shortening
Disproportionate shortening of the proximal segment of the leg (i.e. the femur).
Identifier: HP:0012106
Parent terms: is a Rhizomelia
